Persistent Hyperplastic Primary Vitreous, Autosomal Recessive
Rattus norvegicus, Rat Genome Database disease ontology annotations

Identifier: DOID:9005204
Synonyms: ATOH7-RELATED CONDITION; congenital detachment of retina; NCRNA; nonsyndromic congenital retinal nonattachment; persistent fetal vasculature; PHPVAR
Parent terms: is a persistent hyperplastic primary vitreous; is a retinal detachment; is a Hereditary Eye Diseases
Evidence codes: ISO sequence orthology

Genes annotated directly (2):
- Atoh7 (atonal bHLH transcription factor 7): ISO from CTD; ISO from OMIM; ISO from ClinVar PMID:22068589
- Tspan12 (tetraspanin 12): ISO from ClinVar PMID:25250762
